Organism: Caenorhabditis elegans
Source: WormEnrichr library GO Biological Process AutoRIF
Set type: genes linked to the term through PubMed papers that mention both

Genes (69):
unc-50, vap-1, morc-1, mttu-1, lin-12, elpc-3, psr-1, mtcu-2, let-268, tpst-1, egl-43, drh-3, sumv-2, sig-7, eel-1, tpst-2, vap-2, K07C5.2, nduf-7, fsn-1, daf-16, rol-6, rrp-8, mtcu-1, swsn-9,
egl-17, lig-4, htz-1, mys-2, set-25, ogt-1, nhr-67, fbf-2, hst-3.2, mes-2, ifg-1, elpc-1, ceh-22, mys-1, set-18, ego-1, daf-18, skn-1, wago-1, set-2, sumv-1, lin-3, set-16, moc-3, henn-1,
swsn-7, set-1, mab-5, cgh-1, hst-3.1, atfs-1, rfl-1, ced-4, C25G6.3, ned-8, nos-1, utx-1, xnd-1, fos-1, snap-29, ekl-1, smo-1, nos-2, mex-5

Set: RNA modification (GO:0009451)
